# glycosphingolipid binding (GO:0043208)

Organism: Mus musculus
Source: miEAA, GO Annotations indirect mature

microRNAs (3):
mmu-miR-124-3p mmu-miR-1949 mmu-miR-541-5p
